Organism: Homo sapiens
Source: Probes & Drugs

Targets (7):
- GRIN2A (glutamate ionotropic receptor NMDA type subunit 2A): biochemical pActivity 4.89
- GRIN3B (glutamate ionotropic receptor NMDA type subunit 3B): biochemical pActivity 4.89
- GRIN2C (glutamate ionotropic receptor NMDA type subunit 2C): biochemical pActivity 4.89
- GRIN2D (glutamate ionotropic receptor NMDA type subunit 2D): biochemical pActivity 4.89
- GRIN3A (glutamate ionotropic receptor NMDA type subunit 3A): biochemical pActivity 4.89
- GRIN2B (glutamate ionotropic receptor NMDA type subunit 2B): biochemical pActivity 4.89
- GRIN1 (glutamate ionotropic receptor NMDA type subunit 1): biochemical pActivity 4.89

Compound: Aminoadipic acid
